Cancer cell, Kidney, Renal Cell Carcinoma
Homo sapiens, CellMarker 2.0

Cell Ontology: CL:0001064
Papers: CTR2 identifies a population of cancer cells with stem cell-like features in patients with clear cell renal cell carcinoma. The Journal of urology 2014 (PMID 24972308) | Single-cell transcriptomes from human kidneys reveal the cellular identity of renal tumors. Science (New York, N.Y.) 2018 (PMID 30093597) | FKBP51 promotes invasion and migration by increasing the autophagic degradation of TIMP3 in clear cell renal cell carcinoma. Cell death & disease 2021 (PMID 34599146)
Tissue: Kidney
Condition: Renal Cell Carcinoma

Marker genes (5):
- COXFA4L2 (cytochrome c oxidase hypoxia associated subunit FA4L2): experiment (PMID 30093597)
- SLC17A3 (solute carrier family 17 member 3): experiment (PMID 30093597)
- CA9 (carbonic anhydrase 9): experiment (PMID 30093597)
- FKBP4 (FKBP prolyl isomerase 4): reported as FKBP51; experiment (PMID 34599146)
- SLC31A2 (solute carrier family 31 member 2): reported as CTR2; experiment (PMID 24972308)
